# BACH2 (BACH transcriptional regulator 2)

Organism: Homo sapiens
Source: ChEA3 tissue library, lung
Content: genes co-expressed with the factor in samples of this tissue

Co-expressed genes (300):
CREM, FYN, CD7, TCF7, TNFRSF18, BTG1, RP11-61L23.2, PIM2, TNFRSF4, SIAH2, SATB1, BANP, SYTL3, XCL1, TSC22D3, ORAI1, CDC42SE2, IL21R, ZC3HAV1, SMAP2, P2RY10, ITPRIPL1, RP11-705C15.2, CCR4, CYTIP,
IRF4, MFNG, KMT2E, RORA, PPP1R16B, FOXO1, RHOH, NCK2, GNA13, INPP5D, FNBP1, CCR6, AC125232.1, DCP1A, RAB8B, CD28, S1PR4, TRBJ1-3, DEF6, TNFAIP8, CD79B, ELF1, PRKX, ADORA2A, GFI1,
TERF2IP, RASGRP1, RUBCN, RUNX3, IL18R1, NFKB1, ICOS, NSMCE3, PPP2R2D, PRKCB, LINC00674, CDC14A, ZNF831, SNAI3, TNFRSF25, ITK, FOXP1, PLCL2, PIK3IP1, IL2RG, CH17-472G23.2, ACAP1, GATA3, P2RX5, ALKBH5,
NFATC1, TNFSF11, IKZF1, KRT18P7, SELENOK, ZBTB25, ZFP36L2, ID2, RAB39B, PHF1, LEF1, HAPLN3, RCAN3, ITPKB, ALDOC, PDE6G, AC241585.1, RP11-335G20.7, RCSD1, CCR7, WIPF1, ZC3H12D, MPZL3, RP11-23J18.1, CCSER2,
IQGAP2, KLRB1, CD96, PNRC1, PRDM1, GYPC, XCL2, RAB33A, TRGC1, SERPINB9, ARID5A, CYLD, TESPA1, IL23R, SPINK2, FXYD7, PPP3CC, ZHX2, DUSP2, MEI1, IL2RA, GABPB1, GFOD1, STK17A, FBXO33,
PTGER4, CNOT6L, PITPNC1, GNA15, RNF166, CXCR4, TRAV8-3, RASSF5, ELMO1, ITM2A, SP140, ANXA2R, SIDT1, BATF, IL12RB2, RBPJ, ASB8, TOX2, CCR8, ISG20, SNX20, TAP1, LRRC8C, RRN3P2, DUSP10,
LTB, GNG2, PRKCQ, MAPRE2, ZC3H6, CTD-2287O16.1, P2RY8, SEPTIN6, IL9R, MAST3, LTA, PBX4, XXBAC-BPG181B23.6, BCL2, CRLF3, TRGJ1, TRGJ2, PDE3B, KLHL28, PTMAP5, LY9, HSH2D, SLAMF1, SNRK, GMFG,
SH2D2A, IL16, CLEC2B, ABCB1, CHIC2, FTH1, PRKCH, STK4, ORAI3, ZNF250, PPP1R2, ZNF394, TRBJ1-5, PPM1K, MXI1, ITGB7, PIK3R1, SLC7A5P2, CREBRF, HECA, DOK2, RSBN1, RGS9, QTMAN, CD40LG,
YPEL3, C9orf78, AC245100.1, UBE2F, TRAV8-4, CD226, CTLA4, RP1-241P17.4, HILPDA, ARHGDIB, TUBA4A, PAIP2, TXK, RBBP4P5, OTUD7A, RAB9A, TRAJ11, CD53, CDKN2D, ZNF574, RHBDD2, SRGN, CARINH, TOMM20P2, POMC,
FES, TRAJ22, DNAJB6, HBP1, RNF2, SLC2A3, LDLRAD4, LSP1, DHRS13, RRN3P1, ARHGAP9, RP4-738P11.4, IL2, ICAM2, ZNF267, BMAL1, FGFR1OP2, ERN1, POLB, RUNX2, TMEM106A, MATK, CCND2, HLA-B, FTH1P16,
C21orf91, FLI1, MAP3K1, STAT5A, CERK, H3P6, OSTF1, GOT2P3, HYCC2, TNFRSF1B, RPL13P12, DDIT4, BCORP1, NFATC2, SLC71A3P, GPR65, NCOA1, HLA-A, SMAP1, SAP30, CARD11, SLC71A1, RP11-89K11.1, PIM1, CAMK4,
NLRC3, CARD8, CDC26, MSL2, GPR18, IL4I1, KIF21B, ATP5F1EP2, TRBV1, AL078584.1, CD5, ZNF671, MAP4K1, IL21, SESN1, RP11-572P18.1, AC000367.1, IL7R, RP11-484L7.1, PIK3CG, INPP5F, ING2, THAP11, CA14, ANKRD37
